GO term: positive regulation of insulin-like growth factor receptor signaling pathway
Species: Rattus norvegicus
Database: Gene Ontology annotations
Description: Any process that increases the frequency, rate or extent of insulin-like growth factor receptor signaling.
Identifier: GO:0043568
Synonyms: positive regulation of IGF receptor signaling pathway; positive regulation of IGF receptor signalling pathway; positive regulation of insulin-like growth factor receptor signalling pathway; up regulation of insulin-like growth factor receptor signaling pathway; up-regulation of insulin-like growth factor receptor signaling pathway; upregulation of insulin-like growth factor receptor signaling pathway
Parent terms: is a positive regulation of signal transduction; is a regulation of insulin-like growth factor receptor signaling pathway
Regulates: positively regulates insulin-like growth factor receptor signaling pathway
Aspect: biological process
Evidence codes: ISO sequence orthology

Genes annotated directly (1):
- Cdh3 (cadherin 3): acts upstream of positive effect, ISO

Genes annotated directly: acts upstream of or within, ISO (7):
Ar, Ghsr, Ift88, Igfbp3, Igfbp4, Igfbp5, Myorg

Genes annotated directly: involved in, ISO (4):
Wnt1, Phip, Igf1, Gh1
